Organism: Drosophila melanogaster
Source: FlyBase phenotype annotations (phenotypic class, or the anatomical structure affected)
Aspect: phenotypic class

Genes whose perturbation gives this phenotype (10):
- Dark (Death-associated APAF1-related killer): Dark<CD4> PMID:24746817
- DCAF12 (DDB1 and CUL4 associated factor 12): DCAF12<Δ51> (P-stage) PMID:30670470
- Gas41 (Gas41): Gas41<f05565> (adult stage) PMID:25323651
- Lpt (Lost PHDs of trr): Lpt<1> (larval stage) PMID:22569554
- Pfas (Phosphoribosylformylglycinamidine synthase): Pfas<1-6> (pupal stage P5) PMID:21441212
- scrib (scribble): scrib<1> (adult stage, somatic clone) PMID:37924514
- senju (senju): senju<1> (third instar larval stage) PMID:25901322
- Timp (Tissue inhibitor of metalloproteases): Timp<S1> (adult stage) PMID:28576972
- Top3alpha (Topoisomerase 3alpha): Top3α<191> (pupal stage) PMID:15537633; Top3α<191> (third instar larval stage) PMID:15537633
- Zfrp8 (Zinc finger protein RP-8): Zfrp8<M-1-1> PMID:17522156

Phenotype: melanotic necrosis
Phenotype characterized by closely associated necrosis and melanization.
Identifier: FBcv:0000447
Parent terms: is a phenotype
